# Atp-dependent serine endopeptidases (S14-16P)

Organism: Drosophila melanogaster
Source: FlyBase gene groups

Members (2):
- ClpP (Caseinolytic protease proteolytic subunit)
- Lon (Lon protease)

Identifier: FBgg0001434
Parent terms: subgroup of Serine peptidases (SPEPT)
